Transcription factor: JUN (Jun proto-oncogene, AP-1 transcription factor subunit) (part 9 of 11)
Species: Homo sapiens
Database: UniBind robust binding sites
Method: ChIP-seq peaks with a well-placed motif match, within 1000 bases of a transcription start site; from most of the collection's experiments

Genes with a site, most supported first, continued:
ENSG00000289397, RNU6-466P, SCG5-AS1, GREM1, GREM1-AS1, GOLGA8B, ENSG00000289289, NUTF2P6, ENSG00000276107, ANKRD63, SPINT1, SPINT1-AS1, SEMA6D, MIR4716, ENSG00000259378, MIR4713HG, AC073964.1, ENSG00000259632, BCL2L10, AC023906.3, AC011912.1, ENSG00000230183, ENSG00000259285, MIR2116, FAM81A,
AC009654.1, AC009560.1, ENSG00000259557, MIR190A, TPM1, HERC1, DAPK2, PPIB, PCLAF, ENSG00000259316, AC100830.3, SPG21, DIS3L, DIS3L-AS1, AC013564.1, CALML4, LOC105370873, ANP32A, HCN4, AC023300.1, CCDC33-AS1, MIR4513, RPP25, AC105020.5, SCAPER,
RCN2, ENSG00000280359, CTSH, ENSG00000260674, ENSG00000279394, ENSG00000288592, AC016705.3, MIR549A, MIR4514, STARD5, LOC105370921, ENSG00000259692, ENSG00000289703, ENSG00000259315, ENSG00000279758, ENSG00000259404, ENSG00000259609, ENSG00000291062, ALPK3, RNU7-79P, ENSG00000259630, ENSG00000259416, MIR1276, AC103871.1, AC133637.2,
MIR9-3, ENSG00000259441, ANPEP, ZNF710-AS1, TTLL13, ENSG00000261147, AC021422.1, PRC1-AS1, RPL31P6, ENSG00000280048, ENSG00000259621, ENSG00000261054, ENSG00000278995, Z69720.1, STUB1-DT, GNG13, TPSG1, AL031714.1, NME3, LINC00254, ENSG00000289722, NOXO1, MIR1225, PKD1-AS1, AC009065.5,
BRICD5, DNASE1L2, AC009065.1, MIR6768, PRSS21, PRSS30P, ENSG00000228146, AC006111.1, AC006111.2, ENSG00000275515, AC007218.1, DEXI, AC007014.2, MIR548H2, AC007216.3, ENSG00000260488, AC009134.1, AC138932.5, MPV17L, ENSG00000261130, LOC124903658, TMC5-AS1, ACSM1, ACSM3, REXO5,
ENSG00000257408, ENSG00000290675, MOSMO, AC092119.3, VWA3A, LOC105371129, HS3ST2, LOC107984851, LINC01567, LCMT1-AS2, LOC124900376, PAWRP2, ENSG00000291188, ENSG00000279106, SPN, SGF29P2, ENSG00000290693, AC135050.3, PYCARD, AC093520.1, KRABD5, ENSG00000260724, ENSG00000259856, RNA5SP425, ENSG00000260450,
ABCC12, AC044798.2, C16orf78, LOC124903770, ENSG00000260057, IRX3, AC106742.1, ENSG00000289307, AC109462.1, ENSG00000279764, AC092118.2, CSNK2A2, AC009107.1, RNU6-1110P, AC009118.1, ENSG00000260186, RNU4-58P, CDH8-AS1, AC009055.2, AC092138.1, AC012325.1, BEAN1, TERB1, RRAD, CARMIL2,
ZFP90, CHTF8, UTP4, DERPC, VPS4A, CALB2, HCCAT5, LOHAN2, CTRB1, AC009054.2, AC009163.6, LINC02125, ENSG00000279129, AC027279.1, AC027279.2, MAF, ENSG00000279378, GCSH, ENSG00000260643, ENSG00000284512, ENSG00000279476, AC025280.1, KIAA0513, ENSG00000289551, GINS2,
IRF8, ENSG00000260944, FOXL1, JPH3, LOC124903750, LOC105371401, ZFPM1, ENSG00000256982, ENSG00000267048, MC1R, TUBB8P7, ENSG00000290739, ENSG00000280136, SCGB1C2, LIAT1, LOC105371430, ENSG00000263017, AC090617.3, ENSG00000262810, ENSG00000279040, LOC101927839, SMG6, SRR, ENSG00000279872, P2RX5,
P2RX5-TAX1BP3, P2RX1, SPNS3, AC127521.1, PLD2, RNF167, SLC25A11, ZNF232, ZNF232-AS1, AC040977.1, CLDN7, ENSG00000262302, SLC2A4, ENSG00000272884, KDM6B, ENSG00000279174, ENSG00000275011, MIR6883, SLC25A35, AC027045.2, MGC12916, ENSG00000230647, TEKT3, RNA5SP436, ENSG00000237057,
AC093484.2, ENSG00000239203, AC093484.4, SNORD49A, LRRC75A, CCDC144A, ENSG00000266302, ENSG00000227300, ENSG00000290978, LINC03227, DRG2, LLGL1, AC127537.1, LINC02076, TBC1D28, ENSG00000263934, RPS2P46, LOC105371574, AC004448.1, RPL17P43, AKAP10, ENSG00000289453, KCNJ12, ENSG00000263368, LOC124900402,
AC061975.7, ENSG00000265060, LOC105371712, PPY2P, ENSG00000265168, ENSG00000264066, MIR451B, MIR144, MIR4732, MIR451A, AC024619.2, PIPOX, AC011840.2, ENSG00000265743, ENSG00000287506, AC079336.1, AC079336.4, ENSG00000279781, ENSG00000266535, TMEM132E, TMEM132E-DT, ENSG00000264174, AC022903.1, ENSG00000267315, CCL3-AS1,
AC243829.1, CCL4L2, LOC105371749, LHX1-DT, MLLT6, AC006449.2, ENSG00000244086, AC006441.4, SNORD124, ENSG00000279199, TNS4, KRTAP1-5, KRTAP4-5, ENSG00000108516, KRT36, HCRT, ENSG00000280295, PTGES3L-AARSD1, RUNDC1, PTGES3L, RNU6-470P, ENSG00000267604, ASB16, ENSG00000280022, ARL17B,
COPZ2, MIR152, HOXB3, MIR10A, HOXB5, AC091133.1, PHB1, NGFR, ENSG00000279036, NXPH3, ITGA3, PICART1, SAMD14, ENSG00000279792, ACSF2, MMD, PCTP, SCPEP1, MSI2-AS1, AC015813.4, MIR4729, CHCT1, LINC01999, RN7SL606P, AC005901.1,
AC080038.2, LOC105371856, GH2, GH1, ENSG00000256826, RN7SL735P, CACNG4, ENSG00000289877, AC007448.5, RPL17P41, ABCA9, LINC02003, SLC39A11, NHERF1, ENSG00000266036, MIR3615, GRIN2C, CDR2L, ENSG00000265342, AC087289.1, ENSG00000267426, EVPL, ZACN, ST6GALNAC1, AC016168.4,
LOC105371899, AC111170.2, ENSG00000279273, MIR657, MIR3065, MIR338, MIR1250, NPB, AC145207.7, ENSG00000279066, CYBC1, AC132938.6, AC124283.1, RAB40B, ENSG00000289945, ENSG00000288533, AP005202.1, TXNDC2, ENSG00000264876, AP006219.2, IMPA2, ANKRD62, LOC100533852, AP005482.2, LDLRAD4-AS3,
MC5R, ENSG00000267150, AC006557.3, RNU6-702P, ENSG00000289624, SLC35D4, LINC01915, ENSG00000243925, AC090206.1, ENSG00000271238, DSG1-AS1, ZNF24, FHOD3, AC055840.1, PIK3C3, RNA5SP458, ENSG00000274930, AC016383.1, ENSG00000280098, AC022031.1, LINC-ROR, AC100847.1, ALPK2, TNFRSF11A, SERPINB5,
AC079070.1, ZNF236, ZNF236-DT, RPL26P35, ENSG00000278330, SALL3, AC125437.1, ENSG00000279637, AC018445.1, AC010641.2, GZMM, HCN2, AC027307.3, AMH, GNG7, TLE2, AC004637.1, NMRK2, FSD1, STAP2, AC007292.2, ENSG00000280239, AC005339.1, TINCR, NRTN,
PSPN, INSR, EVI5L, AC010336.3, OR7D2, MIR4322, ICAM5, ICAM3, ATG4D, MIR1238, AC011472.3, AC008543.5, ZNF440, ZNF439, ZNF433, ENSG00000257355, ZNF878, ZNF709, ENSG00000269755, RTBDN-AS1, STX10, PALM3, RNU6-782P, NOTCH3, ENSG00000269516,
CYP4F11, AC020917.2, AC008764.5, AC020908.3, ABHD8, NIBAN3, YJEFN3, CILP2, ZNF506, ENSG00000267581, ZNF486, ENSG00000268892, ZNF493, ZNF726, LOC124904682, PLEKHF1, ZNF536, ZNF507, TDRD12, AC008736.2, CEP89, FAAP24, LRP3, ENSG00000277013, GPI,
UBA2, LOC124904695, ZNF599, LINC02965, MIR6887, FFAR2, GAPDHS, ETV2, APLP1, LRFN3, ALKBH6, ENSG00000248101, LOC101927572, LINC00665, ZFP82, ZNF790-AS1, ZNF420, AC010632.1, ZNF585A, DPF1, AC005789.1, MAP4K1-AS1, AC104534.1, NCCRP1, DLL3,
CYP2S1, AC011510.1, AC011462.4, ENSG00000255730, B3GNT8, CXCL17, PHLDB3, PINLYP, LYPD5, CEACAM22P, BCL3, AC011481.1, PPP1R37, ENSG00000279407, HIF3A, ENSG00000291298, PNMA8A, ENSG00000279161, AC008635.1, SNORD23, CRX, AC011466.1, KDELR1, KCNJ14, CYTH2,
LOC105372430, AC008403.3, BAX, LHB, ENSG00000267019, ENSG00000267099, LIN7B, HRC, LOC105372435, ZNF473CR, ZNF473-AS1, KLK10, AC011473.1, ETFB, AC008750.5, CLDND2, ENSG00000269181, ENSG00000269580, ZNF841, ENSG00000270248, AC010320.4, ZNF880, ENSG00000288953, ZNF600, ZNF28,
ENSG00000269646, ZNF816, ZNF816-ZNF321P, ZNF525, CACNG6, AC245884.8, LILRA2, KIR3DP1, KMT5C, COX6B2, GARIN5B, LINC01864, ZSCAN5B, ENSG00000266907, ZNF471, ZNF71, ZIM2-AS1, ZNF814, RNU6-1337P, FAM110C, ENSG00000228643, LOC105373346, AC105450.1, ENSG00000229550, SOX11,
ENSG00000224128, AC010729.2, LOC112268411, MBOAT2, IAH1, KCNF1, FLJ33534, CIMIP5, AC130710.1, AC010745.4, AC104623.1, RNU7-113P, HS1BP3-IT1, GDF7, APOB, AC008073.1, LOC124900541, ENSG00000217643, GAREM2, ADGRF3, DPYSL5, CGREF1, UCN, SPDYA, AC097724.1,
SNORD53, SNORD53B, CAPN14, XDH, AC073218.1, KCNG3, LOC107985876, ENSG00000228481, EPAS1, LINC02583, LOC124906002, ENSG00000284608, FSHR, PNPT1, EFEMP1, CCDC85A, ENSG00000228590, RPL26P13, AC092567.1, EHBP1-AS1, LOC105374780, LINC03050, AC118345.1, ENSG00000226819, MEIS1-AS2,
ENSG00000284932, AC017083.2, AC092431.1, ENSG00000289327, DGUOK-AS1, ENSG00000279201, TTC31, CCDC142, RPS28P5, HK2, TACR1, LRRTM4-AS1, AC079896.1, ENSG00000229498, SNORD94, ENSG00000251974, FOXI3, ENSG00000287362, MRPS5, ENSG00000248821, ANKRD33BP1, FAHD2B, ENSG00000279791, AC017099.2, MGAT4A,
AC079447.1, C2orf15, AC018690.1, LINC01104, LOC105373508, NPAS2, SLC9A2, ENSG00000277527, ENSG00000256637, LINC01159, MRPS9, MRPS9-AS2, AC012360.2, AC005040.2, MALL, TMEM87B, AC093675.1, NDUFB4P6, LOC124907871, MIR1302-3, DDX11L2, MTCO1P43, MTND2P21, ENSG00000235491, AC012508.1,
AC012508.2, LOC105373604, AC010976.1, RPS26P19, HS6ST1, CCDC74B, SMIM39, ENSG00000284659, AJ239322.2, NCKAP5-AS2, ENSG00000228098, LRP1B, KYNU, AC009951.5, ENSG00000273537, ENSG00000277444, LINC01911, AC012066.2, ENSG00000226213, TANC1, PLA2R1, LOC100131736, LOC124906148, FAP, ENSG00000237844,
AC009495.2, XIRP2, SPC25, LRP2, ENSG00000213981, CDCA7, GPR155, ENSG00000226853, CHRNA1, HOXD13, ENSG00000237380, HOXD1, HAGLR, MIR7704, ZNF385B, MIR1258, ITGA4, PDE1A, AC021851.2, AC093639.2, ENSG00000227227, ENSG00000289205, AKAP19, LINC01790, ANKRD44,
ENSG00000225979, KCTD18, ENSG00000244301, ENSG00000237166, RNU6-651P, AC079354.3, ENSG00000223825, ABI2, AC080075.1, ENSG00000289113, ENSG00000288732, ENSG00000279348, RPL37A, RPL37A-DT, CDK5R2, CRYBA2, ENSG00000290000, CCDC140, PAX3, ENSG00000228670, ENSG00000233751, SCYGR4, SLC19A3, CCL20, LINC01807,
SNORD20, AC017104.6, ENSG00000204121, ENSG00000289129, SAG, UGT1A6, MROH2A, AC104667.1, ENSG00000283635, AC012485.2, CSNK2A1, TMEM74B, RNU6-917P, ENSG00000234282, RNA5SP474, ENSG00000233578, CHGB, ENSG00000230990, MACROD2-AS1, PCSK2, AL359511.3, SLC24A3-AS1, ENSG00000280229, NKX2-4, LOC105372558,
AL109807.1, LINC00261, LOC124904963, LINC03125, CST7, ENSG00000227195, KIF3B, ENSG00000287850, AL031668.1, ENSG00000230155, CNBD2, RBL1, AL136172.1, TGM2, SNORA60, PPP1R16B, ENSG00000229976, MAFB, ENSG00000233352, AL021578.1, SLC35H1, AL031666.3, LOC101927377, ENSG00000289329, ENSG00000229853,
LOC105372640, ENSG00000289072, AL121888.2, AL035106.1, SNAP23P1, SALL4, BCAS1, MC3R, TFAP2C, PCK1, AL389889.1, LOC105376995, RPL7P3, OGFR-AS1, SRMS, AL355803.1, LKAAEAR1, ENSG00000275945, LOC105369292, CHODL, ENSG00000227330, TMPRSS15, ENSG00000234340, AP000474.1, ENSG00000227054,
KRTAP19-1, KRTAP19-3, KRTAP19-5, HUNK, OLIG2, ENSG00000223799, IL10RB, MIR6501, SLC5A3, MRPS6, ENSG00000272657, RPS5P2, ENSG00000288711, ENSG00000234703, ENSG00000230212, ENSG00000233818, ENSG00000237646, RNA5SP491, RIPPLY3, AP001429.1, AF129408.1, ENSG00000227406, MIR6508, DSCAM-AS1, BACE2,
MIR3197, AP001619.1, AP001046.1, LINC01679, RNU6-859P, ENSG00000288593, AP001062.3, TSPEAR, ENSG00000289144, ENSG00000289511, TMEM121B, LINC01664, CECR3, LINC00528, MICAL3, AC006547.2, ZDHHC8, RNY1P9, AP000553.9, IGLVI-68, ENSG00000253242, ENSG00000225741, ENSG00000286129, IGLV3-19, ENSG00000274381,
ENSG00000215478, AP000345.3, VPREB3, ENSG00000218537, LOC124905092, LHFPL7, MYO18B, AL020994.1, AL049536.1, RN7SL757P, AL031186.1, NEFH, PATZ1, BPIFC, TIMP3, Z82198.1, APOL3, MTCO2P20, MTCO1P20, MIR6819, MFNG, SH3BP1, ENSG00000285304, GCAT, AL031587.4,
ENSG00000286144, ENSG00000286440, APOBEC3B-AS1, MIR4766, CSDC2, LOC105373044, PMM1, TNFRSF13C, PARVG, ENSG00000228807, AL008718.2, ENSG00000182257, ENSG00000241990, AL121672.3, CDPF1, ENSG00000289858, AL022328.1, ENSG00000273137, PLXNB2, MIOX, SCO2, SYCE3, CPT1B, MAPK8IP2, CHL1-AS1,
AC087430.1, DNAJC19P4, OXTR, CPNE9, CAMK1, ENSG00000287964, CSTBP1, TMEM40, HDAC11, HDAC11-AS1, FBLN2, SLC6A6, GALNT15, AC090953.2, RNU6-922P, ENSG00000223791, ENSG00000289130, ENSG00000265028, ENSG00000272554, ENSG00000230807, LOC124900559, POLE4P1, ENSG00000223899, ARPP21, TRANK1,
ENSG00000224080, ITGA9, ITGA9-AS1, ENSG00000291315, ENTPD3, CCDC13-AS2, POMGNT2, ENSG00000271192, ZNF660, CLEC3B, TMEM158, CCR2, ENSG00000206549, ENSG00000226074, ENSG00000284672, CSPG5, RPL17P16, AC137630.2, MIR425, MIR191, MIR6890, LAMB2, SEMA3F-AS1, LSMEM2, C3orf18,
RAD54L2, TEX264, LOC124906237, MIRLET7G, ESRG, SNTN, ENSG00000241572, MAGI1-IT1, HMGB1P36, LINC00870, LINC02050, AC017015.2, MIR4795, EPHA3, ENSG00000242911, LOC105373997, OR5H5P, ABRAXAS1P1, DPPA4, ENSG00000289358, SLC9C1, MIR8076, ENSG00000239280, GRAMD1C, ENSG00000278072,
RPL10P7, ENSG00000286584, GPR156, FSTL1, FBXO40, PARP9, DTX3L, PARP15, ROPN1, LOC124909426, C3orf22, DNAJB8-AS1, DNAJB8, CNBP, LOC105374101, ENSG00000248916, TRH, ACKR4, ENSG00000214289, EPHB1, SOX14, CLSTN2-AS1, CHST2, CP, AC093001.2,
ENSG00000241143, ENSG00000244541, ENSG00000271711, LOC124909446, GPR171, AADAC, AC092924.1, ENSG00000238755, STRIT1, AC104472.1, KCNAB1, AC091607.2, SHOX2, IL12A, MIR16-2, MIR15B, B3GALNT1, TOMM22P6, HMGN2P26, AC073288.1, RN7SL141P, LINC02068, AC104640.1, ENSG00000288895, MIR7977,
LOC124900560, KCNMB3, RPL29P34, PEX5L, PEX5L-AS2, AC125613.1, SOX2, ENSG00000278026, MCF2L2, AC107294.3, RNU6-1105P, GPS2P2, LINC02043, RTP1, ENSG00000280270, FGF12-AS3, FGF12-AS2, LOC124906319, HES1, CPN2, LOC124909475, MIR570, AC092933.2, PAK2, MELTF,
LOC105374308, AC128709.3, ENSG00000290937, ZNF595, ZNF732, PDE6B, RNF212, AC092535.4, AC078852.1, TNIP2, CYTL1, STK32B, JAKMIP1, C4orf50, JAKMIP1-DT, AC113615.1, TADA2B, CFAP184, AFAP1-AS1, MIR3138, LINC00504, PROM1, LDB2, ENSG00000283219, RNA5SP157,
ENSG00000250039, ENSG00000289849, ENSG00000289902, ZCCHC4, STIM2, STIM2-AS1, AC068944.1, ENSG00000251373, ENSG00000261761, LINC01258, NSUN7, ENSG00000250906, AC108050.1, ENSG00000249216, ENSG00000285454, CORIN-AS1, CORIN, TXK, LNX1-AS1, AC098868.1, AC105390.1, ENSG00000289308, ENSG00000290407, ENSG00000162840, ENSG00000289942,
ENSG00000249985, ENSG00000248763, UGT2A3P7, ENAM, RNU6-520P, LINC02499, ENSG00000249051, CXCL1, PARM1, STBD1, ENSG00000289515, AC107072.1, ENSG00000233860, SOWAHB, AC092542.1, AC124016.2, ENOPH1, LINC00575, AC021192.1, RN7SL552P, WDFY3-AS1, ENSG00000249152, ENSG00000260641, ENSG00000251437, ADH6,
DYNLL1P6, MIR1255A, ENSG00000286124, SLC9B2, ENSG00000248778, ENSG00000289096, TIFA, NEUROG2, NEUROG2-AS1, AC106864.1, LOC105377378, UGT8, NDST3, LINC01365, NDNF, ENSG00000250344, ENSG00000271302, TRPC3-AS1, TUBAP10, LOC105377411, AC093916.1, AC108052.1, ENSG00000250341, ENSG00000280352, SLC7A11-AS1,
RN7SL382P, ENSG00000201533, MAML3, RPL14P3, GUSBP5, RN7SKP235, MIR548G, RFPL4AP4, LRBA-AS1, AC107074.1, ENSG00000250622, AC093817.2, GASK1B-AS1, NUDT19P5, LOC101928007, NPY1R, ENSG00000270960, HPF1, LINC02174, ENSG00000234801, GPM6A, ASB5, ENSG00000249084, AC108169.1, ENSG00000289951,
TENM3, ING2-DT, ING2, ENSG00000254233, PRIMPOL, MIR3945, ENSG00000289197, HELT, AC093824.2, SLC25A4, SORBS2-AS1, RNU6-1055P, F11-AS1, MTNR1A, ENSG00000272297, FAUP3, TRIML1, FRG1, FRG1-DT, BRD9, TRIP13, MIR6075, NDUFS6, LOC124901165, AC126768.3,
AC027343.1, ENSG00000279635, MIR6131, ENSG00000251548, OTULINL, ENSG00000286970, AC020980.1, RETREG1-AS1, AC022113.1, CDH18, ENSG00000249359, CDH12, AC022140.1, AC022447.2, SLC45A2, ENSG00000250767, UGT3A1, RNU6-1305P, ENSG00000248539, ENSG00000248461, ENSG00000251215, AC008945.2, AC104119.1, FGF10, ISL1,
ISL1-DT, SLC60A2P1, AC008966.2, MIR449A, ENSG00000279883, AC008914.1, ENSG00000276214, NDUFB4P2, MIR582, ENSG00000253801, RN7SL153P, ENSG00000249743, ENSG00000249293, LOC124900209, ENSG00000277188, RN7SL208P, AC108482.2, ENSG00000250330, CMYA5, ANKRD34B, SSBP2, VCAN-AS1, EDIL3, EDIL3-DT, MIR9-2,
AC026780.1, NR2F1, ENSG00000225165, AC008592.2, ENSG00000289337, RNU6-524P, PCSK1, ENSG00000227836, RPS9P3, ST8SIA4, ENSG00000289912, SLCO4C1, ENSG00000248867, TSLP, PGGT1B, AC008494.3, LOC107986375, ZNF474-AS1, ENSG00000272139, SNCAIP, SNX2, LOC107986448, ENSG00000289458, ENSG00000249112, LINC02240,
ENSG00000248752, ENSG00000290020, ACSL6, ACSL6-AS1, SLC22A5, MIR3936HG, CCNI2, SOWAHA, AC010307.3, ENSG00000279469, LINC01843, RN7SL541P, EPIST, LOC107986453, ENSG00000164616, SMIM32, SPOCK1, SIL1, CXXC5-AS1, AC008667.1, RPL36P11, PCDHA4, PCDHAC1, PCDHB15, PCDHGB1,
AC005618.3, PCDHGB3, PCDHGA12, ENSG00000236714, ENSG00000249881, SCGB3A2, ENSG00000288774, SPINK5, SPINK7, MIR378A, SLC6A7, TCOF1, ZNF300P1, GPX3, LOC105378231, CLMAT3, RNU6-390P, AC091979.2, CCNJL, ZBED8, LINC02159, GABRB2, GABRA1, ENSG00000253512, AC114321.1,
ENSG00000229119, TENM2, SLIT3, LCP2, TLX3, ENSG00000275038, LINC01944, BNIP1, ENSG00000253172, AC008663.1, ENSG00000289731, ENSG00000290935, TSPAN17, ZNF346, ENSG00000249129, ENSG00000253698, ENSG00000274716, FLT4, AC008443.4, ENSG00000289842, AL359852.2, ENSG00000229282, LINC02525, AL445309.1, AL162718.1,
ENSG00000279368, LOC105374901, ENSG00000288860, RPS3P4, BMP6, ENSG00000217746, MIR5689HG, ENSG00000183674, ENSG00000229401, RPL21P63, LOC100130357, ENSG00000237786, CD83, ENSG00000282024, AL031767.2, AL512380.2, ENSG00000262400, ENSG00000242387, TRIM38, ENSG00000234816, H2BC3, H2BC7, BTN2A1, H4C9, ENSG00000290032,
ZNF204P, H3C11, AL358933.1, ZSCAN16-AS1, ZSCAN26, ENSG00000276302, ENSG00000273712, HLA-V, MIR877, RN7SL353P, ENSG00000237923, PSORS1C2, POLR2LP1, HCP5, ENSG00000233902, ENSG00000235663, MIR6721, NOTCH4, HLA-DOB, ENSG00000289100, ENSG00000204188, RN7SL26P, LEMD2, ENSG00000273870, PNPLA1,
PI16, LOC105379699, LRFN2, LINC01276, AL365205.4, AL365205.3, TRERF1, AL136304.1, SRF, ENSG00000245261, ZNF318, ENSG00000287055, RSPH9, LINC03040, MIR4647, ADGRF5, CRISP3, RN7SL244P, TINAG, ENSG00000243828, COL19A1, AL096709.1, RIMS1, KCNQ5-AS1, ENSG00000226840,
LOC105377858, AL591030.1, HTR1B, AL450327.1, LAP3P1, SNAP91, MRAP2, HTR1E, RPL7P29, CGA, ENSG00000279616, RNU6-444P, CASP8AP2, ENSG00000226455, ENSG00000289988, POU3F2, TSTD3P, GRIK2, CD24, NR2E1, SNX3, ENSG00000286562, ENSG00000230290, GPR6, DDO,
SLC22A16, Z97989.1, RPSAP45, ENSG00000285941, AL034349.1, AL355581.1, ENSG00000289262, ENSG00000200895, ENSG00000219532, STX7, ENSG00000223586, TARID, AL445190.1, AL023693.1, LOC101928373, LOC124901409, OLIG3, ENSG00000283265, ENSG00000226004, ENSG00000229922, AL031772.1, ADGB, AL138916.2, LOC124901426, LRP11-AS1,
AL450344.3, OPRM1, CLDN20, AL031773.1, AL355297.3, ENSG00000218596, AL391863.2, SNX9-AS1, FNDC1, FNDC1-AS1, QKI, AL450345.1, PRR18, LOC107986669, MIR3939, HPAT5, ENSG00000237987, BX322234.2, AC147651.3, CYP2W1, AC091729.2, UNCX, AC102953.2, ENSG00000205971, NUDT1,
MRM2, ENSG00000286192, ENSG00000271163, RADIL, RBAKDN, AC004879.1, LOC101927769, ENSG00000105889, STEAP1B-AS1, RPS2P32, LOC100506236, ENSG00000213786, ENSG00000274396, ENSG00000274864, ENSG00000276771, HOXA13, ENSG00000243766, ENSG00000276609, ENSG00000286478, CHN2, AC004593.2, MIR550A1, MIR550B1, LINC01176, CRHR2,
AC018637.1, ENSG00000229358, RNA5SP229, LOC124901617, RPS17P13, TRGV7, CFAP144P1, LOC100422519, ENSG00000233225, SUGCT-AS1, LINC01449, MYL7, IGFBP1, PKD1L1, ENSG00000285536, ENSG00000288798, ENSG00000227910, ENSG00000287588, ZNF736, ENSG00000239985, CCT6A3P, VKORC1L1, ENSG00000179342, RPL31P38, GALNT17,
AC211433.2, GTF2I-AS1, UPK3B, ENSG00000232756, MAGI2, AC005008.2, ENSG00000235243, AC079760.1, CDK6-AS1, HEPACAM2, GNGT1, LOC107986822, DYNC1I1, MIR5692A1, MIR5692C2, TRRAP, ARPC1A, ENSG00000284292, LOC105375421, ENSG00000273407, AC073842.1, GAL3ST4, STAG3, GPC2, CASTOR3P,
ENSG00000225807, PCOLCE, ENSG00000235926, ENSG00000280004, CTB-30L5.1, ENSG00000279043, AC073071.1, LOC100421901, ZNF277-AS1, KCND2, ENSG00000289345, ASB15-AS1, RNU6-11P, RNU7-54P, GARIN1A, AC084864.1, EEF1B2P6, RPS15AP23, ENSG00000273297, ENSG00000290805, FAM180A, LOC105375523, TAS2R6P, OR9A4, TRBV5-5,
KEL, ENSG00000176510, ENSG00000226592, ACTR3C, ZNF775, GIMAP6, GIMAP1, GIMAP1-GIMAP5, AC010973.1, ASIC3, CRYGN, AC008060.2, RNF32-AS1, MNX1, ENSG00000243479, FAM87A, AC026950.2, MIR3674, MIR7160, AC022784.2, MIR124-1HG, PRSS51, NEIL2, ENSG00000284610, ENSG00000290829,
AC145124.1, TRMT9B, RNU6-842P, LOC102725080, RNU6-397P, ADAM24P, SLC7A2-IT1, LINC03023, DOK2, LGI3, PIWIL2, ENSG00000254064, AC105046.1, ENSG00000253125, LOC254896, ENSG00000284956, RPL23AP55, NEFM, LOC124901864, GNRH1, AC091185.1, ENSG00000279302, RNU6-178P, AC025871.2, ENSG00000254034,
RPL36AP32, AC108449.3, LINC00589, LINC02099, LINC02209, MIR3148, AC026979.3, TAGLN2P2, TEX15, NRG1-IT3, LOC128092250, ENSG00000253569, LOC124902062, MRPS7P1, ENSG00000280064, PLEKHA2, IDO1, AC007991.2, ASNSP1, ENSG00000286554, LINC00293, ENSG00000279881, AC064807.3, RNU105C, ENSG00000274310,
SDR16C5, AC068389.2, ENSG00000271377, CLVS1, XRCC6P4, AC120042.2, TTPA, LOC105375875, MIR124-2HG, AC104232.2, AC021321.2, PREX2, AC009446.1, TRPA1, ENSG00000244295, AC009686.1, ENSG00000290914, RBIS, ENSG00000254380, LINC02849, CALB1, LOC105375635, NECAB1, LINC02906, ENSG00000275386,
AC068189.1, GDF6, MIR4471, ENSG00000253666, LOC124901995, NCALD, ENSG00000253477, AP000428.1, AC024996.1, AC064802.1, RNU6-12P, DEPTOR, ENSG00000245330, LOC392266, NTAQ1, MIR1206, LOC124902027, ADCY8, ENSG00000253507, CCN4, ST3GAL1, ENSG00000289050, LOC101927845, TRAPPC9, ENSG00000279766,
ENSG00000254197, AC025839.1, AC108002.1, SLURP2, ENSG00000291308, ZFP41, ENSG00000264668, MAFA, MROH6, ENSG00000181097, NRBP2, MIR661, SPATC1, EXOSC4, AC109322.1, ENSG00000290230, WDR97, MIR7112, MIR6893, TONSL, KIFC2, FOXH1, AL358976.2, ENSG00000224092, SLC1A1,
CD274, ENSG00000237158, MAHAC, PTPRD-AS1, AL161449.2, ENSG00000289969, AL137017.1, ENSG00000291185, LINC03041, ENSG00000231909, CDKN2B, AL157937.1, TEK, RNA5SP281, B4GALT1, B4GALT1-AS1, ANKRD18B, TRBV20OR9-2, TRBV29OR9-2, ENSG00000288583, CCL21, RN7SL338P, ARHGEF39, GBA2, MSMP,
ENSG00000187988, RNU7-124P, BX255923.1, ENSG00000184523, AL512625.2, ENSG00000232815, ENSG00000288771, TRPM3, ENSG00000289163, ENSG00000233933, ENSG00000228248, FRMD3-AS1, SLC28A3, ENSG00000288968, SPIN1, LOC124902204, SEMA4D, ENSG00000285907, BX470209.1, LOC101927847, SNORA84, MIR3651, ENSG00000223849, AL161729.1, LOC112268039,
SLC35D2, ENSG00000159712, ENSG00000235494, PLPPR1, ALDOB, ABCA1, ENSG00000279609, ENSG00000232486, PTPN3, TXNDC8, MUSK, ZNF883, ENSG00000291094, KIF12, PAPPA, ENSG00000289735, RABGAP1, ENSG00000286718, LHX2-AS1, OLFML2A, ENSG00000227068, ENSG00000279137, RALGPS1, SNORA65, ENG,
MIR199B, TMSB4XP4, AL353803.5, C9orf50, PRRX2, UBE2V1P4, AL136141.1, ENSG00000289933, GBGT1, ENSG00000285245, AC002101.1, LOC124902301, SNORA17A, ENSG00000281808, LCN15, ENSG00000213590, UAP1L1, GRIN1, RNF208, PNPLA7, MIR602, MT-ND1, MT-TL1, MT-TI, MT-TQ,
MT-TM, ENSG00000228572, AL672277.1, ENSG00000169093, XG, ENSG00000228459, ENSG00000282300, ARHGAP6, LIMK2P1, RAB9A, GPM6B, AP1S2, GRPR, RPL6P30, MAP3K15, TMEM47, PRRG1, ENSG00000250349, ENSG00000288856, RN7SL15P, RN7SL144P, ENSG00000287223, NDP, ENSG00000231566, RNU6-707P,
PORCN, PORCN-DT, RNU6-29P, ACAA2P1, GATA1, ENSG00000279155, RN7SL262P, MIR502, SHROOM4, ENSG00000227329, ENSG00000235416, GNL3L, MAGEH1, MIR4536-2, MIR4536-1, FAAH2, MTMR8, LAS1L, MIR223HG, EDA, GDPD2, ZMYM3, HDAC8, ENSG00000285547, RN7SL648P,
MIR325HG, TBX22, ZNF711, SATL1, DACH2, FAM133A, NAP1L3, MIR548M, KAT7P1, ENSG00000252296, XKRX, GPRASP3, BEX1, RPL18AP14, RADX, TBC1D8B, RBM41, DNAAF6, NUP62CL, NCBP2L, PAK3, ENSG00000220541, ENSG00000288595, DANT2, ENSG00000181511,
ENSG00000237025, MTCO1P53, ENSG00000225689, ENSG00000235189, RBMX2, ARHGAP36, ENSG00000232787, SMIM10L2B, CT55, SNORD61, LINC02931, AL109653.3, L29074.1, FMR1NB, MIR452, PNMA3, LOC105373373, VBP1, TMLHE, LINC00278, ENSG00000233070, AC010737.1, RBMY2JP, ENSG00000239893, ENSG00000286009,
MTCO1P12, RNU6-1199P, AL645608.8, TNFRSF4, ENSG00000230415, ENSG00000272455, FNDC10, ENSG00000286989, CFAP74, AL513477.2, TNFRSF14, PRDM16-DT, ENSG00000287828, CHD5, AL031848.1, TNFRSF25, ENSG00000237728, Z98884.1, ENSG00000290109, GPR157, PIK3CD-AS1, AL139424.2, CORT, ANGPTL7, DRAXIN,
ENSG00000276470, TNFRSF1B, MIR7846, ENSG00000226166, AADACL3, PDPN, ENSG00000289380, ENSG00000237938, ENSG00000270620, FAM131C, PADI1, ACTL8, MIR4695, AL137127.1, ENSG00000286064, HTR6, RNF186-AS1, ENSG00000284710, RPL21P29, EPHB2, MIR4684, LACTBL1, KDM1A, ENSG00000266802, ENSG00000232482,
MDS2, ENSG00000229106, CNR2, ENSG00000232298, ENSG00000261349, EXTL1, CATSPER4, ZPLD2P, LIN28A, ENSG00000289554, RPL32P6, RPL18AP5, ENSG00000231207, FGR, ENSG00000235912, ENSG00000279443, SNORA44, OPRD1, ENSG00000289710, MIR4420, RN7SKP91, ENSG00000237329, PUM1, FABP3, AL136115.2,
TSSK3, FAM229A, FNDC5, ENSG00000278997, AL662907.3, AL513327.1, MIR3605, AL121988.1, RPL12P45, TFAP2E-AS1, AL591845.1, OSCP1, RSPO1, AL929472.3, POU3F1, MIR3659HG, AL354702.2, GJA9, ENSG00000274944, OXCT2P1, PABPC4-AS1, SNORA55, MYCL, EXO5, ENSG00000238287,
RIMS3, AL031289.1, ENSG00000233118, FOXO6-AS1, LOC100418723, PPIH, C1orf50-AS1, ATP6V0CP4, ENSG00000229431, SZT2-AS1, MIR6735, LOC124904721, DMAP1, SNORD38B, RPS15AP11, TESK2, ENSG00000288208, ENSG00000232022, DMBX1, TMEM275, ENSG00000290081, ENSG00000225762, FOXE3, TRABD2B, ENSG00000291246,
AL109659.2, ENSG00000230585, C1orf185, PDCL3P6, RPL9P12, EEF1GP7, ECHDC2, LOC100652967, ENSG00000237279, RPL37P7, AL357673.2, ENSG00000237453, AL136985.2, ENSG00000228121, HOOK1, LOC101926964, ENSG00000237227, LINC01739, AL162400.3, ENSG00000231622, ENSG00000290094, AC119800.1, RN7SL854P, PDE4B-AS1, HNRNPCP9,
DIRAS3, ARL5AP3, ENSG00000234383, LINC02791, LINC01758, LRRC7, PTGER3, AC105271.1, AC099786.1, SLC44A5, ENSG00000181227, ST6GALNAC5, IFI44L, IFI44, ENSG00000288822, RN7SKP247, LOC101927434, ENSG00000242598, ENSG00000289881, AC104169.1, LINC01140, BARHL2, BRDT, AC104836.1, RNU4-59P,
H3P3, RN7SL440P, ENSG00000178596, ENSG00000230427, LINC02790, MIR137HG, MIR137, MIR2682, AC104453.1, FRRS1, AC093157.2, ENSG00000237460, PSRC1, CYB561D1, AMIGO1, MIR197, CYMP-AS1, KCNA2, AL356387.1, ENSG00000232240, OVGP1, UBE2FP3, ADORA3, MIR4256, AL354760.1,
LINC01356, ENSG00000224167, BCL2L15, ENSG00000270780, LOC100421116, ENSG00000233730, LOC112268234, ENSG00000229101, AL136376.1, AL390066.1, ENSG00000229911, GAPDHP74, ENSG00000187481, ADAM30, NBPF26, NOTCH2NLR, LINC02798, AC246680.1, FMO5, GJA5, ENSG00000274265, ENSG00000289614, H3C13, CA14, AC242988.1
